# 2 iron, 2 sulfur cluster binding

Organism: Candidozyma auris
Source: Gene Ontology annotations
Aspect: molecular function
Evidence codes: IEA electronic annotation

Binding to a 2 iron, 2 sulfur (2Fe-2S) cluster; this cluster consists of two iron atoms, with two inorganic sulfur atoms found between the irons and acting as bridging ligands.

Genes annotated directly: enables, IEA (13):
- B9J08_000747
- B9J08_001143
- B9J08_001297
- B9J08_001322
- B9J08_001863
- B9J08_002026
- B9J08_002689
- B9J08_003461
- B9J08_005097
- B9J08_005505
- CJI97_001282
- CJI97_003535
- CJI97_005587

Identifier: GO:0051537
Synonyms: 2 Fe 2 S cluster binding; 2 iron, 2 sulphur cluster binding; 2Fe-2S cluster binding; diiron disulfide cluster binding; diiron disulphide cluster binding; iron-sulfur cluster 2Fe-2S binding
Parent terms: is a iron-sulfur cluster binding
